Organism: Homo sapiens
Source: Harmonizome dataset HMDB Metabolites of Enzymes
Set type: metabolite
Association: protein-metabolite associations by manual literature curation
Measurement: association by literature curation

Genes (108):
DGAT1, KSR2, CDS2, DGKH, GAL3ST1, DGKE, PLCB4, PLCD3, ARAF, PLEKHM1, UNC13B, ARHGAP29, CHPT1, PNPLA2, PGS1, PRKCQ, PITPNM1, PLPP1, LPL, RASSF1, DGKK, MOGAT1, PNPLA4, AKAP13, KSR1,
PRKD3, VAV2, DGKB, PLCZ1, PRKCD, PLCG1, CDC42BPG, LIPG, TRPC3, PLPP3, PRKCI, PLCH2, PLCD1, PLPP2, PRKCE, PNLIPRP3, DEF8, ROCK1, PRKCZ, CDC42BPB, RAF1, DGAT2, DAGLA, PLCB1, RASGRP2,
PLCB3, BRAF, TRPC6, PRKCH, PLCE1, AWAT1, ARHGEF2, DAGLB, PLCH1, PRKD1, VAV3, LIPC, TRPC7, PNLIPRP1, LIPE, PCYT1A, RAPGEF2, RASGRP1, PLCG2, CDIPT, MOGAT3, STAC3, DGKD, PLCD4, ARHGAP45,
UNC13C, SGMS1, SGMS2, ROCK2, CDC42BPA, UNC13A, PNLIPRP2, PRKD2, AGK, AWAT2, TNS2, LIPF, PRKCA, CIT, PRKCG, DGKQ, DGKI, PNPLA3, PNLIP, ARHGEF28, DGAT2L6, PLEKHM3, MOGAT2, PLCB2, RASGRP4,
SLC27A1, DGKA, PRKCB, CEL, DGKG, MYO9B, GMIP, CDS1

Set: DG(16:1n7/0:0/24:1n9)
Link: http://www.hmdb.ca/metabolites/HMDB56162
